Organism: Canis lupus familiaris
Source: Gene Ontology annotations
Aspect: biological process
Evidence codes: IBA biological aspect of ancestor; IEA electronic annotation

Genes annotated directly (3):
- PLA2G2F (phospholipase A2 group IIF): involved in, IEA
- MBOAT2 (membrane bound O-acyltransferase domain containing 2): involved in, IBA
- LPCAT3 (lysophosphatidylcholine acyltransferase 3): involved in, IBA; IEA

GO term: phosphatidylethanolamine acyl-chain remodeling
Remodeling the acyl chains of phosphatidylethanolamine, through sequential deacylation and re-acylation reactions, to generate phosphatidylethanolamine containing different types of fatty acid acyl chains.
Identifier: GO:0036152
Synonyms: phosphatidylethanolamine acyl-chain remodelling
Parent terms: is a phosphatidylcholine metabolic process
